Organism: Mus musculus
Source: miEAA, miRPathDB WikiPathways mature

microRNAs (3):
mmu-miR-509-3p, mmu-miR-5112, mmu-miR-96-5p

microRNA set: Metapathway biotransformation
